Organism: Homo sapiens
Source: Rat Genome Database disease ontology annotations
Evidence codes: IAGP association of genotype and phenotype

Genes annotated directly (1):
- AXIN1 (axin 1): IAGP from ClinVar; IAGP from OMIM; IAGP from ClinVar PMID:25741868

Disease: CRANIOMETADIAPHYSEAL OSTEOSCLEROSIS WITH HIP DYSPLASIA
This disease is characterized by macrocephaly, cranial hyperostosis, anvertebral endplate sclerosis, and hip dysplasia. Bone biopsy of patients shows evidence of increased osteoblast and reduced osteoclast function at the growth plate resorption zone, resulting in coarse trabeculae.
Identifier: DOID:9007954
Synonyms: CMDOH
Parent terms: is a craniodiaphyseal dysplasia
